Organism: Homo sapiens
Source: Human Protein Atlas

Genes (41):
ALS2, ANG, ANXA11, ATXN2, C9orf72, CCNF, CHCHD10, CHMP2B, CYLD, DAO, DCTN1, ELP3, ERBB4, FGGY, FIG4, FUS, HNRNPA1, KIF5A, LRP12, MATR3, NEFH, NEK1, OPTN, PFN1, PRPH,
SETX, SIGMAR1, SOD1, SPG11, SPTLC1, SQSTM1, TARDBP, TBK1, TIA1, TMEM106B, TRPM7, TUBA4A, UBQLN2, UBQLN4, VAPB, VCP

Gene class: Amyotrophic lateral sclerosis
